Organism: Homo sapiens
Source: Enrichr library Rummagene signatures
Set type: gene sets mined from supplementary tables of open-access papers
Resource: https://rummagene.com/

Labelled up (287):
AARSD1, ABCA8, ABHD16A, AIDA, ALKBH6, AMACR, ANKRD16, ANTKMT, AQP11, ARMH1, ASB3, ATF4, ATG10, ATOH7, B3GALT4, B3GNT4, BCDIN3D, BOLA1, BPNT1, BRICD5, BRSK1, C2CD4D, CABLES2, CARD9, CASTOR1,
CBX8, CCDC17, CCDC183, CDK11A, CDK11B, CDPF1, CFAP410, CFAP69, CHCHD5, CIRBP, CLBA1, CNPY4, COA5, COX19, COX20, CYB5D2, DALRD3, DBP, DDT, DDTL, DENND10, DENND10P1, DHFR, DHFR2, DIABLO,
DIPK1B, DNAAF2, DNAAF4, DNAJC19, DNAJC28, DNASE1L2, DNLZ, DPM3, DRC9, DUSP28, EIF4EBP3, ELL3, EMC6, EMC9, FAAP20, FAM228B, FBXL15, FBXL22, FCRLB, FYRD1, GADD45B, GALNT4, GDPGP1, GGCX, GGN,
GLIPR1L2, GPR150, GPR61, GPR75-ASB3, GPS2, GRB10, GSTZ1, HCRT, HDDC3, HEXIM1, HEXIM2, HS3ST1, HTR6, IER5, IER5L, IFFO1, IFI27, IFI27L1, IFI27L2, IGFLR1, ING1, IQCC, JAKMIP1, KANK3, KCNG2,
KDM5D, KICS2, KLHDC9, KLHL35, L3HYPDH, L3MBTL1, LCMT2, LENG1, LENG9, LETM2, LIN37, LIPT1, LIPT2, LNP1, LPAR6, LRRC73, LRRC75A, LRWD1, LUC7L2, LUZP2, MADCAM1, MAGIX, MAP3K12, MAP3K13, MBLAC1,
MCMDC2, MDP1, METTL23, METTL27, MIX23, MMACHC, MOB2, MRM1, MRPL38, MRPL53, MTERF1, MTHFS, MYO15B, NAT9, NDST2, NDUFAF8, NEK8, NETO1, NEUROD2, NFE2L3, NHEJ1, NUDT17, NUDT6, OGFOD2, P2RX2,
PCBD2, PDF, PEX11G, PEX12, PHF12, PHYKPL, PIGL, PIGP, PIGV, PJVK, POC1B-GALNT4, POP4, PRICKLE4, PRKD1, PRORP, PRPF40B, PRR7, PSMC1, PSMC3IP, PSMG4, PSPN, PSTK, PTCD1, PTGES3L-AARSD1, RAB26,
RABGEF1, RASGEF1C, RASGRP2, RBM34, RBM4, RHOF, RNASE4, RNASEK, RPL36A, RPL9, RPLP1, RPP21, RPS26, RPS26P11, RPS4X, RPS6KL1, RWDD2A, RXYLT1, S100A8, SDHAF1, SDR39U1, SETMAR, SFXN2, SH3KBP1, SHF,
SIRT3, SLC10A5, SLC16A11, SLC25A35, SLC25A45, SLC30A4, SLC33A2, SLC35A2, SLC49A3, SMUG1, SNX32, SPACA6, SPATA25, SPEF1, SPSB2, SPSB3, SRA1, SURF1, SYCE2, TATDN1, TBX6, TFAP2E, THEM4, TLCD1, TMA7,
TMA7B, TMEM143, TMEM17, TMEM223, TMEM80, TMSB4X, TMUB2, TRAPPC14, TRIM41, TRIM50, TRIM52, TRIM68, TRMT2A, TSPAN31, TTC32, TTC4, U2AF1L4, UCN, UFSP1, UPF3A, UQCC3, UQCC5, UQCC6, USE1, VCPKMT,
VSTM5, WBP1, WDR38, WDR5B, WDR73, WFIKKN1, WRAP53, YBEY, ZBTB45, ZBTB48, ZCCHC3, ZDHHC4, ZMYM6, ZNF124, ZNF136, ZNF2, ZNF23, ZNF250, ZNF263, ZNF274, ZNF277, ZNF322, ZNF446, ZNF580, ZNF653,
ZNF670, ZNF688, ZNF696, ZNF7, ZNF709, ZNF764, ZNF771, ZNF775, ZNF784, ZNF821, ZNF846, ZNHIT2

Gene list: PMC6961210-mmc4.xlsx-Brain UP-Gene Symbol
Study: PMC6961210
